Organism: Mus musculus
Source: MSigDB 2026.2.Mm, BioCarta pathways

Members (23):
Csnk2a1, Csnk2a2, Elk1, Fos, Grb2, Hras, Il2, Il2ra, Il2rb, Il2rg, Jak1, Jak3, Jun, Lck, Map2k1, Mapk3, Mapk8, Raf1, Shc1, Sos1, Stat5a, Stat5b, Syk

Gene set: BIOCARTA_IL2_PATHWAY
IL 2 signaling pathway. Interleukin 2 (IL-2) is a potent cytokine that can lead to cellular activation and proliferation. IL-2 Receptors are found on activated B-Cells, LPS treated Monocytes, and many T cells. The receptor is formed from three chains alpha (CD25), beta (CD122), and gamma (CD132). Primary signaling is through the JAK/Stat pathway and MAPKs.
